Organism: Bos taurus
Source: Gene Ontology annotations
Aspect: molecular function
Evidence codes: IEA electronic annotation

Genes annotated directly (1):
- MOCS3 (molybdenum cofactor synthesis 3): enables, IEA

GO term: molybdopterin-synthase adenylyltransferase activity
Catalysis of the reaction: ATP [molybdopterin-synthase sulfur-carrier protein]-Gly-Gly = diphosphate [molybdopterin-synthase sulfur-carrier protein]-Gly-Gly-AMP.
Identifier: GO:0061605
Parent terms: is a adenylyltransferase activity
